# striated muscle cell development (GO:0055002)

Organism: Caenorhabditis elegans
Source: WormEnrichr library GO Biological Process GeneRIF
Set type: genes linked to the term through PubMed papers that mention both

Genes (14):
cdc-42, ceh-19, cpna-1, daf-16, emr-1, gtl-2, ina-1, lem-2, mbl-1, nfm-1, pat-2, smn-1, unc-45, vpr-1
